# thiamine transmembrane transporter activity

Organism: Canis lupus familiaris
Source: Gene Ontology annotations
Aspect: molecular function
Evidence codes: IBA biological aspect of ancestor; IEA electronic annotation

Enables the transfer of thiamine from one side of a membrane to the other. Thiamine is vitamin B1, a water soluble vitamin present in fresh vegetables and meats, especially liver.

Genes annotated directly (2):
- SLC19A2 (solute carrier family 19 member 2): enables, IBA; IEA
- SLC19A4 (solute carrier family 19 member 4): enables, IBA; IEA

Genes annotated directly: enables, IEA (4):
- LOC486151 (thiamine transporter 2)
- SLC22A1 (solute carrier family 22 member 1)
- SLC22A2 (solute carrier family 22 member 2)
- SLC47A1 (solute carrier family 47 member 1)

Further genes annotated to more specific terms (2):
SLC44A4, SLC25A19

Identifier: GO:0015234
Synonyms: thiamin permease activity; thiamin transmembrane transporter activity; thiamine permease activity; vitamin B1 transporter activity
Parent terms: is a vitamin transmembrane transporter activity; is a azole transmembrane transporter activity; is a sulfur compound transmembrane transporter activity
Child terms with annotated genes: thiamine pyrophosphate transmembrane transporter activity (2)
